Organism: Homo sapiens
Source: Probes & Drugs

Targets (333):
- INSRR: biochemical pActivity 6.0
- NEK2: biochemical pActivity 6.0
- TLK1 (tousled like kinase 1): biochemical pActivity 6.0
- HIPK1: biochemical pActivity 6.0
- PRKX: biochemical pActivity 6.0
- STK3: biochemical pActivity 6.0
- BUB1: biochemical pActivity 6.0
- PRKD2: biochemical pActivity 6.0
- IKBKE: biochemical pActivity 6.0
- PSKH1 (protein serine kinase H1): biochemical pActivity 6.0
- CAMK2A (calcium/calmodulin dependent protein kinase II alpha): biochemical pActivity 6.0
- TAOK1: biochemical pActivity 6.0
- PIM2: biochemical pActivity 6.0
- PRKCD (protein kinase C delta): biochemical pActivity 6.0
- DCLK3: biochemical pActivity 6.0
- CSNK1A1: biochemical pActivity 6.0
- FER: biochemical pActivity 6.0
- LIMK1: biochemical pActivity 6.0
- PASK: biochemical pActivity 6.0
- CSNK1G3: biochemical pActivity 6.0
- MAP3K5: biochemical pActivity 6.0
- PINK1 (PTEN induced kinase 1): biochemical pActivity 6.0
- RPS6KB1: biochemical pActivity 6.0
- DAPK2: biochemical pActivity 6.0
- MAP2K6 (mitogen-activated protein kinase kinase 6): biochemical pActivity 6.0
- YES1: biochemical pActivity 6.0
- SGK3: biochemical pActivity 6.0
- SBK3: biochemical pActivity 6.0
- PRKD1: biochemical pActivity 6.0
- ULK3: biochemical pActivity 6.0
- MAST3: biochemical pActivity 6.0
- MAPK10: biochemical pActivity 6.0
- PRKAA1: biochemical pActivity 6.0
- PNCK: biochemical pActivity 6.0
- BRSK1: biochemical pActivity 6.0
- SLK (STE20 like kinase): biochemical pActivity 6.0
- TEK: biochemical pActivity 6.0
- MAPK15: biochemical pActivity 6.0
- PRKCZ: biochemical pActivity 6.0
- EPHB3: biochemical pActivity 6.0
- FRK: biochemical pActivity 6.0
- JAK3 (Janus kinase 3): biochemical pActivity 6.0
- ROCK1: biochemical pActivity 6.0
- MYO3A: biochemical pActivity 6.0
- WEE2: biochemical pActivity 6.0
- CDK12: biochemical pActivity 6.0
- MAP3K11: biochemical pActivity 6.0
- RIOK2: biochemical pActivity 6.0
- CASK: biochemical pActivity 6.0
- LIMK2: biochemical pActivity 6.0
- MYLK2: biochemical pActivity 6.0
- CAMKK1: biochemical pActivity 6.0
- MAPK11: biochemical pActivity 6.0
- EPHA5: biochemical pActivity 6.0
- MYLK: biochemical pActivity 6.0
- SRMS: biochemical pActivity 6.0
- AKT3: biochemical pActivity 6.0
- TNK2: biochemical pActivity 6.0
- ULK1: biochemical pActivity 6.0
- PDGFRB: biochemical pActivity 6.0
- PRKG1: biochemical pActivity 6.0
- CSNK1G2: biochemical pActivity 6.0
- CDKL1: biochemical pActivity 6.0
- CAMK1D: biochemical pActivity 6.0
- PRKCA: biochemical pActivity 6.0
- TAOK3: biochemical pActivity 6.0
- STK38: biochemical pActivity 6.0
- CDC7: biochemical pActivity 6.0
- MAPK13: biochemical pActivity 6.0
- MAPK1: biochemical pActivity 6.0
- OXSR1: biochemical pActivity 6.0
- DMPK: biochemical pActivity 6.0
- PAK6: biochemical pActivity 6.0
- MAPK6: biochemical pActivity 6.0
- SBK1: biochemical pActivity 6.0
- ACVR2A: biochemical pActivity 6.0
- EIF2AK3: biochemical pActivity 6.0
- PIK3CA (phosphatidylinositol-4,5-bisphosphate 3-kinase catalytic subunit alpha): biochemical pActivity 6.0
- MAP4K1: biochemical pActivity 6.0
- PRKCB: biochemical pActivity 6.0
- MAP3K13: biochemical pActivity 6.0
- HIPK2: biochemical pActivity 6.0
- TEC: biochemical pActivity 6.0
- PRKD3: biochemical pActivity 6.0
- TYRO3: biochemical pActivity 6.0
- PLK3: biochemical pActivity 6.0
- TRIB1: biochemical pActivity 6.0
- MINK1 (misshapen like kinase 1): biochemical pActivity 6.0
- INSR: biochemical pActivity 6.0
- DDR1: biochemical pActivity 6.0
- TGFBR2: biochemical pActivity 6.0
- MAPK7: biochemical pActivity 6.0
- ANKK1: biochemical pActivity 6.0
- TNNI3K: biochemical pActivity 6.0
- MYLK3: biochemical pActivity 6.0
- CDK18: biochemical pActivity 6.0
- VRK1: biochemical pActivity 6.0
- CHUK: biochemical pActivity 6.0
- BMPR1A: biochemical pActivity 6.0
- CSF1R: biochemical pActivity 6.0
- GRK1: biochemical pActivity 6.0
- TESK2: biochemical pActivity 6.0
- RPS6KA1: biochemical pActivity 6.0
- CSNK2A2: biochemical pActivity 6.0
- ACVR1B: biochemical pActivity 6.0
- ACVRL1: biochemical pActivity 6.0
- AURKB: biochemical pActivity 6.0
- ABL2: biochemical pActivity 6.0
- CLK2: biochemical pActivity 6.0
- FGFR4: biochemical pActivity 6.0
- EIF2AK1: biochemical pActivity 6.0
- PRKCE: biochemical pActivity 6.0
- BLK (BLK proto-oncogene, Src family tyrosine kinase): biochemical pActivity 6.0
- MELK: biochemical pActivity 6.0
- PRKCQ: biochemical pActivity 6.0
- GRK4: biochemical pActivity 6.0
- EPHA1: biochemical pActivity 6.0
- FGR (FGR proto-oncogene, Src family tyrosine kinase): biochemical pActivity 6.0
- STK26: biochemical pActivity 6.0
- STK32B: biochemical pActivity 6.0
- BRAF: biochemical pActivity 6.0
- RIPK1: biochemical pActivity 5.58
- FGFR3: biochemical pActivity 6.0
- NEK3: biochemical pActivity 6.0
- CSNK2A1: biochemical pActivity 6.0
- MAP3K12: biochemical pActivity 6.0
- SIK2 (salt inducible kinase 2): biochemical pActivity 6.0
- NTRK3: biochemical pActivity 6.0
- STK32C: biochemical pActivity 6.0
- STK33: biochemical pActivity 6.0
- ABL1: biochemical pActivity 6.0
- CDK14: biochemical pActivity 6.0
- CSK (C-terminal Src kinase): biochemical pActivity 6.0
- MASTL: biochemical pActivity 6.0
- RIPK4: biochemical pActivity 6.0
- LCK: biochemical pActivity 6.0
- JAK2: biochemical pActivity 6.0
- AKT1: biochemical pActivity 6.0
- MARK2: biochemical pActivity 6.0
- CHEK1: biochemical pActivity 6.0
- IRAK4 (interleukin 1 receptor associated kinase 4): biochemical pActivity 6.0
- PRKCH: biochemical pActivity 6.0
- BRD4: biochemical pActivity 6.0
- DYRK4: biochemical pActivity 6.0
- NUAK1: biochemical pActivity 6.0
- TSSK3 (testis specific serine kinase 3): biochemical pActivity 6.0
- HCK: biochemical pActivity 6.0
- CIT: biochemical pActivity 6.0
- PIK3CB: biochemical pActivity 6.0
- TESK1: biochemical pActivity 6.0
- EIF2AK4: biochemical pActivity 6.0
- FLT4: biochemical pActivity 6.0
- BMPR2: biochemical pActivity 6.0
- BRDT: biochemical pActivity 6.0
- EPHA2: biochemical pActivity 6.0
- PRKACA: biochemical pActivity 6.0
- TGFBR1: biochemical pActivity 6.0
- AKT2: biochemical pActivity 6.0
- NEK1 (NIMA related kinase 1): biochemical pActivity 6.0
- MAP2K1: biochemical pActivity 6.0
- CDK9: biochemical pActivity 6.0
- FLT1: biochemical pActivity 6.0
- LTK (leukocyte receptor tyrosine kinase): biochemical pActivity 6.0
- GSK3B: biochemical pActivity 6.0
- GRK5: biochemical pActivity 6.0
- CDK11A: biochemical pActivity 6.0
- PTK6: biochemical pActivity 6.0
- BMP2K: biochemical pActivity 6.0
- MERTK: biochemical pActivity 6.0
- ERBB4: biochemical pActivity 6.0
- PRKAA2: biochemical pActivity 6.0
- MARK1: biochemical pActivity 6.0
- DAPK1: biochemical pActivity 6.0
- TBK1: biochemical pActivity 6.0
- TXK: biochemical pActivity 6.0
- STK16: biochemical pActivity 6.0
- EIF2AK2: biochemical pActivity 6.0
- KDR: biochemical pActivity 6.0
- FES: biochemical pActivity 6.0
- ALK (ALK receptor tyrosine kinase): biochemical pActivity 6.0
- CILK1: biochemical pActivity 6.0
- CLK4: biochemical pActivity 6.0
- ITK: biochemical pActivity 6.0
- MAP3K14: biochemical pActivity 6.0
- EPHA3: biochemical pActivity 6.0
- MUSK: biochemical pActivity 6.0
- CAMKK2: biochemical pActivity 6.0
- EGFR (epidermal growth factor receptor): biochemical pActivity 6.0
- NEK11: biochemical pActivity 6.0
- CDK4: biochemical pActivity 6.0
- FLT3: biochemical pActivity 6.0
- WEE1: biochemical pActivity 6.0
- CHEK2 (checkpoint kinase 2): biochemical pActivity 6.0
- PTK2 (protein tyrosine kinase 2): biochemical pActivity 6.0
- EPHA4: biochemical pActivity 6.0
- GRK6: biochemical pActivity 6.0
- PAK5: biochemical pActivity 6.0
- GAK: biochemical pActivity 6.0
- MAPK14: biochemical pActivity 6.0
- MARK3: biochemical pActivity 6.0
- CSNK1E: biochemical pActivity 6.0
- HIPK4: biochemical pActivity 6.0
- CDK7 (cyclin dependent kinase 7): biochemical pActivity 6.0
- CAMK1G: biochemical pActivity 6.0
- PTK2B: biochemical pActivity 6.0
- CSNK1D: biochemical pActivity 6.0
- MLKL (mixed lineage kinase domain like pseudokinase): biochemical pActivity 6.0
- IKBKB: biochemical pActivity 6.0
- BRD2: biochemical pActivity 6.0
- CAMK1: biochemical pActivity 6.0
- ZAP70 (zeta chain of T cell receptor associated protein kinase 70): biochemical pActivity 6.0
- PAK4: biochemical pActivity 6.0
- MET: biochemical pActivity 6.0
- BTK: biochemical pActivity 6.0
- PIM3: biochemical pActivity 6.0
- PIK3CD: biochemical pActivity 6.0
- STK38L: biochemical pActivity 6.0
- CSNK1A1L (casein kinase 1 alpha 1 like): biochemical pActivity 6.0
- CDK8: biochemical pActivity 6.0
- MAST4: biochemical pActivity 6.0
- CSNK1G1: biochemical pActivity 6.0
- MAP3K20: biochemical pActivity 6.0
- RPS6KA6: biochemical pActivity 6.0
- DYRK1A: biochemical pActivity 6.0
- RET: biochemical pActivity 6.0
- MAPK3: biochemical pActivity 6.0
- IRAK3: biochemical pActivity 6.0
- CDK2: biochemical pActivity 6.0
- CDK17: biochemical pActivity 6.0
- MAP3K9: biochemical pActivity 6.0
- ROCK2: biochemical pActivity 6.0
- MAP4K5: biochemical pActivity 6.0
- STK32A: biochemical pActivity 6.0
- MAPKAPK5: biochemical pActivity 6.0
- GRK2: biochemical pActivity 6.0
- STK24: biochemical pActivity 6.0
- VRK2: biochemical pActivity 6.0
- GRK3: biochemical pActivity 6.0
- SIK3: biochemical pActivity 6.0
- MAPKAPK2: biochemical pActivity 6.0
- EPHB1: biochemical pActivity 6.0
- PRKG2: biochemical pActivity 6.0
- IGF1R: biochemical pActivity 6.0
- CDK3: biochemical pActivity 6.0
- NTRK1: biochemical pActivity 6.0
- RPS6KA4: biochemical pActivity 6.0
- ERN1: biochemical pActivity 6.0
- TNK1 (tyrosine kinase non receptor 1): biochemical pActivity 6.0
- LATS2: biochemical pActivity 6.0
- CAMK2B: biochemical pActivity 6.0
- NEK5: biochemical pActivity 6.0
- SRPK2: biochemical pActivity 6.0
- MAPK8 (mitogen-activated protein kinase 8): biochemical pActivity 6.0
- KIT: biochemical pActivity 6.0
- CDK1 (cyclin dependent kinase 1): biochemical pActivity 6.0
- PLK1: biochemical pActivity 6.0
- BMPR1B: biochemical pActivity 6.0
- FYN: biochemical pActivity 6.0
- TYK2: biochemical pActivity 6.0
- CDK5: biochemical pActivity 6.0
- EPHA6: biochemical pActivity 6.0
- TNIK: biochemical pActivity 6.0
- GSK3A: biochemical pActivity 6.0
- MAP2K2: biochemical pActivity 6.0
- MAP3K2: biochemical pActivity 6.0
- STRADA: biochemical pActivity 6.0
- CDK6: biochemical pActivity 6.0
- LYN: biochemical pActivity 6.0
- AAK1: biochemical pActivity 6.0
- CLK3: biochemical pActivity 6.0
- ACVR1: biochemical pActivity 6.0
- MYO3B: biochemical pActivity 6.0
- PRKCG: biochemical pActivity 6.0
- TSSK1B: biochemical pActivity 6.0
- RPS6KA3: biochemical pActivity 6.0
- MST1R: biochemical pActivity 6.0
- PRKACB: biochemical pActivity 6.0
- RIPK3: biochemical pActivity 6.0
- NEK9: biochemical pActivity 6.0
- STK4: biochemical pActivity 6.0
- IRAK1: biochemical pActivity 6.0
- CAMK2G: biochemical pActivity 6.0
- PRKACG: biochemical pActivity 6.0
- MAPK9: biochemical pActivity 6.0
- CDK16: biochemical pActivity 6.0
- NUAK2: biochemical pActivity 6.0
- ROS1: biochemical pActivity 6.0
- PIM1: biochemical pActivity 6.0
- AURKA: biochemical pActivity 6.0
- PHKG1: biochemical pActivity 6.0
- PDPK1: biochemical pActivity 6.0
- DYRK1B: biochemical pActivity 6.0
- TAOK2: biochemical pActivity 6.0
- SRPK1: biochemical pActivity 6.0
- SGK2: biochemical pActivity 6.0
- CDC42BPA: biochemical pActivity 6.0
- CAMK4: biochemical pActivity 6.0
- RPS6KA2: biochemical pActivity 6.0
- PRKCI: biochemical pActivity 6.0
- SYK: biochemical pActivity 6.0
- EPHB2: biochemical pActivity 6.0
- AXL: biochemical pActivity 6.0
- FGFR1: biochemical pActivity 6.0
- DAPK3: biochemical pActivity 6.0
- MAP2K7: biochemical pActivity 6.0
- PKN1: biochemical pActivity 6.0
- RIPK2: biochemical pActivity 6.0
- DYRK2: biochemical pActivity 6.0
- EPHB4: biochemical pActivity 6.0
- HIPK3: biochemical pActivity 6.0
- BMX: biochemical pActivity 6.0
- HUNK: biochemical pActivity 6.0
- PLK4: biochemical pActivity 6.0
- RPS6KA5: biochemical pActivity 6.0
- CLK1: biochemical pActivity 6.0
- EPHA7: biochemical pActivity 6.0
- EPHA8: biochemical pActivity 6.0
- CAMK2D: biochemical pActivity 6.0
- SRC: biochemical pActivity 6.0
- PHKA2: biochemical pActivity 6.0
- GCK: biochemical pActivity 6.0
- ULK2: biochemical pActivity 6.0
- MAP3K7 (mitogen-activated protein kinase kinase kinase 7): biochemical pActivity 6.0
- FGFR2: biochemical pActivity 6.0
- MYLK4 (myosin light chain kinase family member 4): biochemical pActivity 6.0
- NLK: biochemical pActivity 6.0
- LRRK2: biochemical pActivity 6.0
- CDK13: biochemical pActivity 6.0
- SGK1: biochemical pActivity 6.0
- MAPK12: biochemical pActivity 6.0
- MAST1: biochemical pActivity 6.0
- SRPK3: biochemical pActivity 6.0
- STK25: biochemical pActivity 6.0

Compound: TP_030n
